GO term: striated muscle thin filament
Species: Drosophila melanogaster
Database: Gene Ontology annotations
Description: Filaments formed of actin and associated proteins; attached to Z discs at either end of sarcomeres in myofibrils.
Identifier: GO:0005865
Parent terms: is a myofilament; part of actin cytoskeleton; part of sarcomere
Child terms with annotated genes: troponin complex (2)
Aspect: cellular component
Evidence codes: HDA high-throughput direct assay; IBA biological aspect of ancestor; IDA direct assay; ISS sequence or structural similarity

Genes annotated directly (8):
- Act88F (Actin 88F): located in, HDA PMID:26896675
- Chd64 (Chd64): located in, ISS PMID:9778506
- DAAM (Dishevelled Associated Activator of Morphogenesis): located in, IDA PMID:24586196
- sals (sarcomere length short): located in, IDA PMID:18061565
- tmod (tropomodulin): is active in, IBA
- TpnC25D (Troponin C at 25D): located in, HDA PMID:26896675
- up (upheld): located in, IDA PMID:8808389
- wupA (wings up A): located in, HDA PMID:26896675
